microRNA set: Neurotoxicity of clostridium toxins
Species: Homo sapiens
Database: miEAA, miRPathDB Reactome mature

microRNAs (4):
hsa-miR-34a-5p, hsa-miR-296-5p, hsa-miR-4663, hsa-miR-7160-3p
